Organism: Homo sapiens
Source: Enrichr library Enrichr Users Contributed Lists 2020
Set type: gene lists contributed by users
Resource: https://maayanlab.cloud/Enrichr

Genes (29):
- ARID1A (AT-rich interaction domain 1A)
- ATP6AP1 (ATPase H+ transporting accessory protein 1)
- B2M (beta-2-microglobulin)
- BAZ2B (bromodomain adjacent to zinc finger domain 2B)
- BCL10 (BCL10 immune signaling adaptor)
- BCL2 (BCL2 apoptosis regulator)
- BCL7A (BAF chromatin remodeling complex subunit BCL7A)
- BTG1 (BTG anti-proliferation factor 1)
- CARD11 (caspase recruitment domain family member 11)
- CCND3 (cyclin D3)
- CD79B (CD79b molecule)
- CREBBP (CREB binding lysine acetyltransferase)
- CTSS (cathepsin S)
- DTX1 (deltex E3 ubiquitin ligase 1)
- ENPP3 (ectonucleotide pyrophosphatase/phosphodiesterase 3)
- EZH2 (enhancer of zeste 2 polycomb repressive complex 2 subunit)
- FOXO1 (forkhead box O1)
- IKZF3 (IKAROS family zinc finger 3)
- IRF8 (interferon regulatory factor 8)
- KMT2C (lysine methyltransferase 2C)
- KMT2D (lysine methyltransferase 2D)
- MYD88 (MYD88 innate immune signal transduction adaptor)
- NOTCH1 (notch receptor 1)
- PRKCB (protein kinase C beta)
- SOCS1 (suppressor of cytokine signaling 1)
- STAT6 (signal transducer and activator of transcription 6)
- TNFAIP3 (TNF alpha induced protein 3)
- TNFRSF14 (TNF receptor superfamily member 14)
- TP53 (tumor protein p53)

Gene set: follicular lymphoma mutated genes
